GO term: symbiont-mediated perturbation of host inflammatory response
Species: Candida tropicalis MYA-3404
Database: Gene Ontology annotations
Description: A process in which a symbiont alters or subverts the normal execution of the  inflammatory response of the host organism; the inflammatory response is the immediate defensive reaction (by vertebrate tissue) to infection or injury caused by chemical or physical agents. The host is defined as the larger of the organisms involved in a symbiotic interaction.
Identifier: GO:0052032
Synonyms: modulation by symbiont of host inflammatory response; perturbation by symbiont of host inflammatory response
Parent terms: is a symbiont-mediated perturbation of host innate immune response
Aspect: biological process
Evidence codes: IEA electronic annotation

Genes annotated directly (2):
- ARP2 (actin-related protein 2): acts upstream of or within, IEA
- RIM101 (alkaline-responsive transcriptional regulator): acts upstream of or within, IEA
